regulation of branching morphogenesis of a nerve
Canis lupus familiaris, Gene Ontology annotations

Any process that modulates the frequency, rate or extent of branching morphogenesis of a nerve.

Identifier: GO:2000172
Parent terms: is a regulation of morphogenesis of a branching structure
Regulates: regulates branching morphogenesis of a nerve
Child terms with annotated genes: positive regulation of branching morphogenesis of a nerve (1)
Aspect: biological process
Evidence codes: IEA electronic annotation

Genes annotated directly (3):
- LRRK2 (leucine rich repeat kinase 2): involved in, IEA
- RTN4 (reticulon 4): involved in, IEA
- SHOX2 (SHOX homeobox 2): involved in, IEA

Further genes annotated to more specific terms (1):
MAP3K13
